PD233456
Homo sapiens, Probes & Drugs

Targets (4):
- ALDH1A1 (aldehyde dehydrogenase 1 family member A1): biochemical pActivity 6.12
- HTT (huntingtin): biochemical pActivity 5.25
- MAPT (microtubule associated protein tau): biochemical pActivity 4.5
- RORC (RAR related orphan receptor C): biochemical pActivity 4.45
